Compounds and their targets, DrugCentral
Organism: Astrosclera willeyana

acetazolamide: Astrosclerin-3 (A6YCJ1; pKi 7.29; enzyme)
brinzolamide: Astrosclerin-3 (A6YCJ1; pKi 6.56; enzyme)
celecoxib: Astrosclerin-3 (A6YCJ1; pKi 6.14; enzyme)
dichlorphenamide: Astrosclerin-3 (A6YCJ1; pKi 7.21; enzyme)
dorzolamide: Astrosclerin-3 (A6YCJ1; pKi 6.55; enzyme)
ethoxzolamide: Astrosclerin-3 (A6YCJ1; pKi 6.41; enzyme)
hydrochlorothiazide: Astrosclerin-3 (A6YCJ1; pKi 6.4; enzyme)
mafenide: Astrosclerin-3 (A6YCJ1; pKi 6.01; enzyme)
methazolamide: Astrosclerin-3 (A6YCJ1; pKi 6.49; enzyme)
sulfanilamide: Astrosclerin-3 (A6YCJ1; pKi 5.11; enzyme)
sulpiride: Astrosclerin-3 (A6YCJ1; pKi 6.42; enzyme)
sultiame: Astrosclerin-3 (A6YCJ1; pKi 6.56; enzyme)
topiramate: Astrosclerin-3 (A6YCJ1; pKi 7.42; enzyme)
valdecoxib: Astrosclerin-3 (A6YCJ1; pKi 6.29; enzyme)
zonisamide: Astrosclerin-3 (A6YCJ1; pKi 6.78; enzyme)
